Organism: Mus musculus (genes given as human orthologs)
Source: Harmonizome dataset MPO Gene-Phenotype Associations
Set type: phenotype
Association: gene-phenotype associations from phenotyping studies of knockout mice
Measurement: association by various assays depending on phenotype

Genes (10):
ANTXR2, ELK3, FOXC2, HEG1, LPAR4, LYVE1, PDPN, PTGER4, TBX1, UBE3B

Gene list: lymphangiectasis
Link: http://www.informatics.jax.org/searches/Phat.cgi?id=MP:0004038
